Organism: Mus musculus
Source: Mouse Genome Informatics, Mammalian Phenotype annotations of single-gene genotypes

Genes whose perturbation gives this phenotype (11):
- Clock (clock circadian regulator): Clock<m1Jt>/Clock<m1Jt> PMID:15296754
- Dll3 (delta like canonical Notch ligand 3): Dll3<pu-J>/Dll3<pu-J>
- Dnmt3a (DNA methyltransferase 3A): Dnmt3a<em1Hsas>/Dnmt3a<em1Hsas> PMID:37527244
- Nr1h2 (nuclear receptor subfamily 1, group H, member 2): Nr1h2<tm1Djm>/Nr1h2<tm1Djm> PMID:17166844
- Oxt (oxytocin): Oxt<tm2Ljm>/Oxt<tm2Ljm> PMID:17895964; Oxt<tm3Ljm>/Oxt<tm3Ljm> PMID:17895964
- pn (pugnose): pn/pn
- Ptgs1 (prostaglandin-endoperoxide synthase 1): Ptgs1<tm1Unc>/Ptgs1<tm1Unc> PMID:9751758
- Rxfp1 (relaxin/insulin-like family peptide receptor 1): Rxfp1<tm1Jgo>/Rxfp1<tm1Jgo> PMID:14701741; Rxfp1<tm1Aia>/Rxfp1<tm1Aia> PMID:15256493
- Srd5a1 (steroid 5 alpha-reductase 1): Srd5a1<tm1Mahe>/Srd5a1<tm1Mahe> PMID:8721983
- Tcf23 (transcription factor 23): Tcf23<em1Hoi>/Tcf23<em1Hoi> PMID:39014976
- tp (taupe): tp/tp

Further genes annotated to more specific terms (21):
- Akr1c18 (aldo-keto reductase family 1, member C18)
- Antxr2 (anthrax toxin receptor 2)
- B4galt1 (UDP-Gal:betaGlcNAc beta 1,4- galactosyltransferase, polypeptide 1)
- Cenpb (centromere protein B)
- Cnr1 (cannabinoid receptor 1)
- Dscam (DS cell adhesion molecule)
- Dux (double homeobox)
- Gab3 (growth factor receptor bound protein 2-associated protein 3)
- Gadd45a (growth arrest and DNA-damage-inducible 45 alpha)
- Hpgd (hydroxyprostaglandin dehydrogenase 15 (NAD))
- Kalrn (kalirin, RhoGEF kinase)
- Kcnn3 (potassium intermediate/small conductance calcium-activated channel, subfamily N, member 3)
- Kpna1 (karyopherin subunit alpha 1)
- Ldoc1 (regulator of NFKB signaling)
- Mir505 (microRNA 505)
- Nrk (Nik related kinase)
- Pla2g4a (phospholipase A2, group IVA (cytosolic, calcium-dependent))
- Ptgfr (prostaglandin F receptor)
- Rln1 (relaxin 1)
- Setd3 (SET domain containing 3)
- spcy

Phenotype: abnormal parturition
defect in the process of labor and delivery in female animals
Identifier: MP:0002907
Parent terms: is a abnormal pregnancy
Child terms with annotated genes: dystocia (9); delayed parturition (6); early parturition (2); parturition failure (7)
